# LINC00263

Organism: Homo sapiens
Source: miEAA, NPInter mature

microRNAs (15):
hsa-miR-520c-3p, hsa-miR-199b-5p, hsa-miR-3681-3p, hsa-miR-199a-5p, hsa-miR-520a-5p, hsa-miR-520b-3p, hsa-miR-129-5p, hsa-miR-373-3p, hsa-miR-520d-5p, hsa-miR-106a-3p, hsa-miR-144-3p, hsa-miR-216a-3p, hsa-miR-3129-5p, hsa-miR-520f-3p, hsa-miR-520e-3p
